creatine kinase complex
Homo sapiens, Harmonizome dataset COMPARTMENTS Text-mining Protein Localization Evidence Scores

A protein complex having creatine kinase activity. (Gene Ontology, GO_0002185)

Set type: cellular component
Association: protein-cellular component associations from automated text-mining of biomedical literature
Measurement: association by text-mining

Genes (72):
- CKMT2 (creatine kinase, mitochondrial 2)
- CKMT1B (creatine kinase, mitochondrial 1B)
- CKM (creatine kinase, M-type)
- CKMT1A (creatine kinase, mitochondrial 1A)
- CKB (creatine kinase B)
- HK1 (hexokinase 1)
- PKLR (pyruvate kinase L/R)
- PKM (pyruvate kinase M1/2)
- NME4 (NME/NM23 nucleoside diphosphate kinase 4)
- RCSD1 (RCSD domain containing 1)
- ASB9 (ankyrin repeat and SOCS box containing 9)
- CS (citrate synthase)
- CACTIN (cactin, spliceosome C complex subunit)
- MDH2 (malate dehydrogenase 2)
- DNAH8 (dynein axonemal heavy chain 8)
- LARGE2 (LARGE xylosyl- and glucuronyltransferase 2)
- GAPDH (glyceraldehyde-3-phosphate dehydrogenase)
- RPL37 (ribosomal protein L37)
- GK (glycerol kinase)
- RARS2 (arginyl-tRNA synthetase 2, mitochondrial)
- IMMT (inner membrane mitochondrial protein)
- MYL11 (myosin light chain 11)
- GATM (glycine amidinotransferase)
- SMS (spermine synthase)
- MDH1 (malate dehydrogenase 1)
- SMOX (spermine oxidase)
- CPA6 (carboxypeptidase A6)
- CDIPT (CDP-diacylglycerol--inositol 3-phosphatidyltransferase)
- FXYD3 (FXYD domain containing ion transport regulator 3)
- AK1 (adenylate kinase 1)
- PPP3CA (protein phosphatase 3 catalytic subunit alpha)
- MYL12B (myosin light chain 12B)
- CFD (complement factor D)
- DTNB (dystrobrevin beta)
- CPB1 (carboxypeptidase B1)
- HSPA9 (heat shock protein family A (Hsp70) member 9)
- BHMT (betaine--homocysteine S-methyltransferase)
- UCHL3 (ubiquitin C-terminal hydrolase L3)
- GPD2 (glycerol-3-phosphate dehydrogenase 2)
- ATP5PO (ATP synthase peripheral stalk subunit OSCP)
- HSD17B10 (hydroxysteroid 17-beta dehydrogenase 10)
- KRT3 (keratin 3)
- SOD2 (superoxide dismutase 2)
- SERPINB6 (serpin family B member 6)
- PYGB (glycogen phosphorylase B)
- PYGL (glycogen phosphorylase L)
- PYGM (glycogen phosphorylase, muscle associated)
- ACAA2 (acetyl-CoA acyltransferase 2)
- ALDH3A2 (aldehyde dehydrogenase 3 family member A2)
- SAT1 (spermidine/spermine N1-acetyltransferase 1)
- CAT (catalase)
- AK2 (adenylate kinase 2)
- EN1 (engrailed homeobox 1)
- AMPD1 (adenosine monophosphate deaminase 1)
- ALDOA (aldolase, fructose-bisphosphate A)
- GLUD1 (glutamate dehydrogenase 1)
- ZFPM1 (zinc finger protein, FOG family member 1)
- COL4A1 (collagen type IV alpha 1 chain)
- MEF2A (myocyte enhancer factor 2A)
- MLX (MAX dimerization protein MLX)
- GLO1 (glyoxalase I)
- RYR3 (ryanodine receptor 3)
- PFKM (phosphofructokinase, muscle)
- RAPSN (receptor associated protein of the synapse)
- PAH (phenylalanine hydroxylase)
- ACAA1 (acetyl-CoA acyltransferase 1)
- CASQ1 (calsequestrin 1)
- CASQ2 (calsequestrin 2)
- UBE2N (ubiquitin conjugating enzyme E2 N)
- TKT (transketolase)
- CISH (cytokine inducible SH2 containing protein)
- MMP11 (matrix metallopeptidase 11)
